Organism: Mus musculus
Source: CellMarker 2.0
Tissue: Yolk sac
Condition: normal

Marker genes (2):
- Cd38 (CD38 antigen): experiment (PMID 9763109)
- Kit (Kit proto-oncogene receptor tyrosine kinase): experiment (PMID 9763109)

Cell type: Hematopoietic stem cell, Yolk sac
Cell Ontology: CL:0000037
Papers: c-Kit and CD38 are expressed by long-term reconstituting hematopoietic cells present in the murine yolk sac. Biology of blood and marrow transplantation : journal of the American Society for 1998 (PMID 9763109)
